Organism: Homo sapiens
Source: DSigDB
Evidence: approved drug, ChEMBL activity

Targets (1):
- AQP4 (aquaporin 4)

Compound: zonisamide
